Organism: Homo sapiens
Source: HGNC gene groups

Members (7):
- MGAM2 (maltase-glucoamylase 2 (putative))
- GANAB (glucosidase II alpha subunit)
- SI (sucrase-isomaltase)
- MGAM (maltase-glucoamylase)
- MYORG (myogenesis regulating glycosidase)
- GAA (alpha glucosidase)
- GANC (glucosidase alpha, neutral C)

Gene group: Glycoside hydrolase family 31
Identifier: HGNC group 1413
Parent terms: subgroup of Glycoside hydrolase family
